# lithium ion binding

Organism: Caenorhabditis elegans
Source: Gene Ontology annotations
Aspect: molecular function
Evidence codes: ISS sequence or structural similarity

Binding to a lithium ion (Li+).

Genes annotated directly (1):
- ttx-7 (Inositol monophosphatase ttx-7): enables, ISS

Identifier: GO:0031403
Synonyms: Li+ ion binding
Parent terms: is a alkali metal ion binding
